Organism: Homo sapiens
Source: miEAA, miRPathDB GO Biological process mature

microRNAs (275):
hsa-let-7a-3p, hsa-let-7a-5p, hsa-let-7b-3p, hsa-let-7b-5p, hsa-let-7c-3p, hsa-let-7c-5p, hsa-let-7e-5p, hsa-let-7f-1-3p, hsa-let-7f-2-3p, hsa-miR-100-5p, hsa-miR-101-3p, hsa-miR-103a-3p, hsa-miR-106a-5p, hsa-miR-106b-5p, hsa-miR-107, hsa-miR-10a-5p, hsa-miR-10b-5p, hsa-miR-1180-3p, hsa-miR-1181, hsa-miR-1185-1-3p, hsa-miR-1185-2-3p, hsa-miR-1207-5p, hsa-miR-1229-3p, hsa-miR-1246, hsa-miR-1255a,
hsa-miR-1255b-5p, hsa-miR-125a-5p, hsa-miR-125b-5p, hsa-miR-126-3p, hsa-miR-126-5p, hsa-miR-1277-5p, hsa-miR-128-1-5p, hsa-miR-128-3p, hsa-miR-1296-5p, hsa-miR-130a-3p, hsa-miR-130b-3p, hsa-miR-133b, hsa-miR-135a-5p, hsa-miR-138-5p, hsa-miR-139-5p, hsa-miR-140-5p, hsa-miR-141-3p, hsa-miR-143-3p, hsa-miR-144-3p, hsa-miR-144-5p, hsa-miR-145-5p, hsa-miR-146a-5p, hsa-miR-148a-3p, hsa-miR-149-5p, hsa-miR-153-3p,
hsa-miR-155-5p, hsa-miR-15a-5p, hsa-miR-15b-5p, hsa-miR-16-5p, hsa-miR-17-3p, hsa-miR-17-5p, hsa-miR-181a-5p, hsa-miR-181b-5p, hsa-miR-181c-5p, hsa-miR-181d-5p, hsa-miR-182-5p, hsa-miR-183-5p, hsa-miR-185-5p, hsa-miR-186-5p, hsa-miR-18a-5p, hsa-miR-190a-3p, hsa-miR-193b-3p, hsa-miR-195-5p, hsa-miR-196b-5p, hsa-miR-198, hsa-miR-199a-5p, hsa-miR-199b-5p, hsa-miR-19a-3p, hsa-miR-19b-3p, hsa-miR-200a-3p,
hsa-miR-200a-5p, hsa-miR-200b-3p, hsa-miR-200b-5p, hsa-miR-200c-3p, hsa-miR-200c-5p, hsa-miR-202-3p, hsa-miR-203a-3p, hsa-miR-204-5p, hsa-miR-205-5p, hsa-miR-20a-5p, hsa-miR-20b-5p, hsa-miR-21-5p, hsa-miR-2110, hsa-miR-212-3p, hsa-miR-214-3p, hsa-miR-218-5p, hsa-miR-219a-5p, hsa-miR-22-3p, hsa-miR-221-3p, hsa-miR-222-3p, hsa-miR-223-3p, hsa-miR-23a-3p, hsa-miR-23b-3p, hsa-miR-24-3p, hsa-miR-25-3p,
hsa-miR-26a-5p, hsa-miR-27a-3p, hsa-miR-27b-3p, hsa-miR-296-3p, hsa-miR-29a-3p, hsa-miR-29b-3p, hsa-miR-29c-3p, hsa-miR-300, hsa-miR-301a-3p, hsa-miR-301a-5p, hsa-miR-301b-3p, hsa-miR-302a-5p, hsa-miR-30a-5p, hsa-miR-30b-5p, hsa-miR-30c-5p, hsa-miR-30d-5p, hsa-miR-31-3p, hsa-miR-31-5p, hsa-miR-3150a-3p, hsa-miR-3153, hsa-miR-3175, hsa-miR-3177-3p, hsa-miR-3191-5p, hsa-miR-32-5p, hsa-miR-320b,
hsa-miR-320c, hsa-miR-324-3p, hsa-miR-324-5p, hsa-miR-326, hsa-miR-328-5p, hsa-miR-329-5p, hsa-miR-331-3p, hsa-miR-339-3p, hsa-miR-33a-5p, hsa-miR-342-3p, hsa-miR-342-5p, hsa-miR-34a-3p, hsa-miR-34a-5p, hsa-miR-34b-5p, hsa-miR-34c-5p, hsa-miR-3609, hsa-miR-361-5p, hsa-miR-363-3p, hsa-miR-3666, hsa-miR-367-3p, hsa-miR-3680-3p, hsa-miR-3692-3p, hsa-miR-378a-3p, hsa-miR-381-3p, hsa-miR-3925-3p,
hsa-miR-3973, hsa-miR-410-3p, hsa-miR-421, hsa-miR-422a, hsa-miR-423-3p, hsa-miR-423-5p, hsa-miR-424-5p, hsa-miR-425-3p, hsa-miR-425-5p, hsa-miR-4262, hsa-miR-4278, hsa-miR-429, hsa-miR-4295, hsa-miR-4302, hsa-miR-4325, hsa-miR-4509, hsa-miR-450b-5p, hsa-miR-452-5p, hsa-miR-454-3p, hsa-miR-4666a-3p, hsa-miR-4671-5p, hsa-miR-4693-5p, hsa-miR-4712-5p, hsa-miR-4720-3p, hsa-miR-4761-3p,
hsa-miR-4762-5p, hsa-miR-4763-3p, hsa-miR-4768-5p, hsa-miR-4795-3p, hsa-miR-484, hsa-miR-488-5p, hsa-miR-490-5p, hsa-miR-491-5p, hsa-miR-493-3p, hsa-miR-494-3p, hsa-miR-495-3p, hsa-miR-497-5p, hsa-miR-5011-5p, hsa-miR-503-5p, hsa-miR-505-3p, hsa-miR-505-5p, hsa-miR-507, hsa-miR-518c-3p, hsa-miR-519a-3p, hsa-miR-519b-3p, hsa-miR-519c-3p, hsa-miR-520d-5p, hsa-miR-524-5p, hsa-miR-541-5p, hsa-miR-548aa,
hsa-miR-548ac, hsa-miR-548ae-3p, hsa-miR-548ah-3p, hsa-miR-548ah-5p, hsa-miR-548aj-3p, hsa-miR-548am-3p, hsa-miR-548ap-3p, hsa-miR-548aq-3p, hsa-miR-548at-3p, hsa-miR-548at-5p, hsa-miR-548ay-3p, hsa-miR-548bb-3p, hsa-miR-548c-3p, hsa-miR-548d-3p, hsa-miR-548e-5p, hsa-miR-548h-3p, hsa-miR-548j-3p, hsa-miR-548n, hsa-miR-548t-3p, hsa-miR-548x-3p, hsa-miR-548z, hsa-miR-557, hsa-miR-561-3p, hsa-miR-5681a, hsa-miR-5681b,
hsa-miR-5692a, hsa-miR-582-5p, hsa-miR-604, hsa-miR-605-3p, hsa-miR-607, hsa-miR-6074, hsa-miR-6083, hsa-miR-615-3p, hsa-miR-619-3p, hsa-miR-647, hsa-miR-649, hsa-miR-6512-5p, hsa-miR-652-3p, hsa-miR-656-3p, hsa-miR-664a-3p, hsa-miR-6716-3p, hsa-miR-6733-5p, hsa-miR-6739-5p, hsa-miR-6763-5p, hsa-miR-6789-5p, hsa-miR-6795-5p, hsa-miR-6800-5p, hsa-miR-6809-3p, hsa-miR-6820-5p, hsa-miR-6826-5p,
hsa-miR-6838-5p, hsa-miR-6885-5p, hsa-miR-6887-5p, hsa-miR-744-5p, hsa-miR-766-3p, hsa-miR-770-5p, hsa-miR-7844-5p, hsa-miR-8076, hsa-miR-877-3p, hsa-miR-877-5p, hsa-miR-889-3p, hsa-miR-892b, hsa-miR-9-3p, hsa-miR-9-5p, hsa-miR-92a-1-5p, hsa-miR-92a-2-5p, hsa-miR-92a-3p, hsa-miR-92b-3p, hsa-miR-93-5p, hsa-miR-935, hsa-miR-95-5p, hsa-miR-96-5p, hsa-miR-98-3p, hsa-miR-98-5p, hsa-miR-99a-5p

microRNA set: RNA metabolic process
